NEDD8 ligase activity
Xenopus tropicalis, Gene Ontology annotations

Catalysis of the transfer of NEDD8 to a substrate protein via the reaction X-NEDD8 + S = X + S-NEDD8, where X is either an E2 or E3 enzyme, the X-NEDD8 linkage is a thioester bond, and the S-NEDD8 linkage is an isopeptide bond between the C-terminal amino acid of NEDD8 and the epsilon-amino group of lysine residues in the substrate.

Identifier: GO:0061663
Parent terms: is a NEDD8 transferase activity; is a ubiquitin-like protein ligase activity
Aspect: molecular function
Evidence codes: IEA electronic annotation

Genes annotated directly (2):
- rbx1 (ring-box 1, E3 ubiquitin protein ligase): enables, IEA
- rnf7 (ring finger protein 7): enables, IEA
